Organism: Rattus norvegicus
Source: Alliance of Genome Resources disease annotations
Evidence codes: IEA electronic annotation

Associated genes (1):
- Mypn (myopalladin): implicated via orthology, IEA based on MYPN (Hsa)

Disease: dilated cardiomyopathy 1KK
A dilated cardiomyopathy that has material basis in mutation in the MYPN gene on chromosome 10q21.
Identifier: DOID:0110445
Synonyms: CMD1KK
Parent terms: is a autosomal dominant disease; is a dilated cardiomyopathy
